# Collapse of vertebra

Organism: Homo sapiens
Source: Enrichr library DisGeNET
Set type: genes associated with a disease
Resource: https://www.disgenet.org

Genes (21):
- AIP (AHR interacting HSP90 co-chaperone)
- CRTAP (cartilage associated protein)
- DKK1 (dickkopf Wnt signaling pathway inhibitor 1)
- FKBP10 (FKBP prolyl isomerase 10)
- GBA1 (glucosylceramidase beta 1)
- GORAB (golgin, RAB6 interacting)
- MMP2 (matrix metallopeptidase 2)
- NOTCH2 (notch receptor 2)
- P3H1 (prolyl 3-hydroxylase 1)
- P4HB (prolyl 4-hydroxylase subunit beta)
- PLS3 (plastin 3)
- PYCR1 (pyrroline-5-carboxylate reductase 1)
- SERPINF1 (serpin family F member 1)
- SERPINH1 (serpin family H member 1)
- SPARC (secreted protein acidic and cysteine rich)
- SQSTM1 (sequestosome 1)
- UROS (uroporphyrinogen III synthase)
- USP8 (ubiquitin specific peptidase 8)
- WNT1 (Wnt family member 1)
- WNT3A (Wnt family member 3A)
- XYLT2 (xylosyltransferase 2)
